Organism: Schizosaccharomyces pombe
Source: Gene Ontology annotations
Aspect: biological process
Evidence codes: IBA biological aspect of ancestor

Genes annotated directly (1):
- SPOM_SPBC12D12.05C (calcium-binding subfamily carrier protein): involved in, IBA

Further genes annotated to more specific terms (1):
anc1

GO term: ADP transport
The directed movement of ADP, adenosine diphosphate, into, out of or within a cell, or between cells, by means of some agent such as a transporter or pore.
Identifier: GO:0015866
Parent terms: is a purine ribonucleotide transport; is a adenine nucleotide transport
Child terms with annotated genes: mitochondrial ADP transmembrane transport (1)
